polyhydramnios
Xenopus tropicalis, Alliance of Genome Resources disease annotations

A placenta disease that is characterized by an excess of amniotic fluid in the amniotic sac.

Identifier: DOID:8488
Synonyms: hydramnios
Parent terms: is a placenta disease
Child terms with annotated genes: polyhydramnios, megalencephaly, and symptomatic epilepsy (1)
Evidence codes: IEA electronic annotation

Associated genes (1):
- lnpep (leucyl/cystinyl aminopeptidase): marker via orthology, IEA based on LNPEP (Hsa)

Further genes annotated to more specific terms (1):
strada
